Transcription factor: ZNF257 (zinc finger protein 257)
Species: Homo sapiens
Database: ChEA3 tissue library, adipose
Content: genes co-expressed with the factor in samples of this tissue

Co-expressed genes (300):
CTD-3006G17.2, MYO3A, PIGFP2, OR4K8P, PRPF38AP2, HNRNPA1P4, XXBAC-B562F10.11, RP11-420K14.9, EIF1P3, IFITM5, ACTBP8, RP11-87C12.2, FRG1EP, ANKUB1, VWA5B2, ANXA2P2, MAFA, TEKT3, RP11-20I23.1, ZNF80, SNORC, CTD-3105H18.18, EPHA10, AHSP, RP11-480I12.9,
CH17-184J24.1, PLPPR3, LRRTM2, FTH1P10, KCNMB3, PON3, RP11-603J24.9, OR5BK1P, ZNF99, PCDHB5, SAMD5, ESCO1, ASPHD2, TPRXL, KRT8P12, RBM14-RBM4, TAF5, LILRA5, RP11-561B11.2, RP4-791C19.1, H4C9, MYCL, TOR1B, RCOR2, CYB5R2,
BRD7P2, POC5, DTYMK, DNAJC2, MXD3, OLR1, HRNR, BLOC1S3, LBX2, SLC18A2, TRPV3, UBE2Q2P2, MMAA, STAP2, RP11-47I22.4, VPS26C, FLT3LG, STIL, MAP3K12, PEX39, BCLAF3, OSBPL7, SPTBN4, RHEX, SEPTIN1,
SCNN1A, AMT, ZBTB48, ZNF329, RUBCNL, CDH12, PYCARD, ZFP62, RNF121, TTC21A, ZSWIM9, PTRH2, ARMH3, TICAM2, SBK1, PHACTR1, SLC10A5, PSMD9, STON2, TMCC2, ERI2, ZNF101, BBS9, ZNF559, PKD1L1,
EIF3FP3, WDR89, ZNF687, CDC42P6, PITX2, ATG12, CCP110, COL4A6, PDXP, TPD52, H2BC9, ZNF248, BSDC1, FPR2, RPP14, DISP2, RITA1, IL17RA, KIAA1614, SOX6, SUFU, SLC16A10, RFFL, CPQ, SIRAL1,
RSBN1L, QSOX2, KLHL2, RIOK2, ZNF430, RP11-307A17.2, RNF25, AC004386.4, ABCC10, IFT172, GMCL1, CDYL, POPDC1, PHF8, NAIP, SLC37A3, MOSPD1, AOC4P, DNAJC9, SLC18B1, KRI1, RBM27, ACBD6, PGS1, ORMDL2,
BRD9, SPPL2B, RSAD1, H4C16, BTBD19, ST8SIA1, NEK8, TTPAL, PLAA, ETNK2, GNPDA2, NCAPG2, TMC5, CYTH2, NOVA2, TMEM209, UBE2O, ZNF335, TYW3, PTH1R, PDZRN3, REC8, FGD6, DNAJC19, PCDHA4,
DBP, FAM120C, MTX3, MAST3, ZNF580, OGFOD3, IHO1, BBS2, PCIF1, AFF2, CENPC, AGGF1, NBPF26, RCCD1, RGS12, RGMA, GTF2E2, FCMR, LEPROTL1, PHF14, ZDHHC16, VPS8, NRGN, SMC6, PDE3A,
CDC5L, UHRF1, CASP3, CNST, RPS6KA3, MBNL3, EIF1B, SCD5, SMIM15, CPEB2, LATS1, GYG1, ARIH2, DNAJC4, ZCCHC2, MORC2, RP11-154D6.2, MYO10, NADK2, PLD1, C12orf57, CEP250, CNIH4, FHIP1B, TANGO2,
RGS16, ANKZF1, NRBF2, MRPL55, TLK2, ZMYM2, DPM1, ARHGAP25, CRKL, FXR1, C3AR1, MARF1, MAN1A2, PGPEP1, THTPA, DCUN1D1, GTF2IP20, H2BC8, ANKRD36C, ZNF445, TMEM87B, MARK2, H4C14, UFD1, NOX4,
BLOC1S2, TAOK3, BIVM-ERCC5, FTH1P5, NCK1, RGP1, WDR13, PRAG1, GTF3C3, CLASRP, ITPRID2, PHB2, SNRPG, GTPBP1, WWP2, NBPF11, JADE2, GOT1, SIRT1, NUP58, GSTM4, H3C15, H3C14, TMEM192, VAC14,
ICE2, DYRK2, MARCHF8, NSUN2, PITHD1, CADM1, PLAG1, IL23A, FAF1, DIP2A, RPTOR, MS4A6A, MAU2, VPS4B, SIK3, NFATC2IP, HEXD, RNF6, GGA1, ASXL2, NAPG, BMP2K, RPS23P8, NOP58, CTC1
